Organism: Homo sapiens
Source: singleCellBase
Tissue: Blood

Markers, PMID 31474370 (9):
ACTA2, CCL21, COL1A1, COL3A1, GPM6B, LYVE1, PLVAP, S100B, VWF

Markers, PMID 31474370 (9):
COL3A1, CCL21, PLVAP, LYVE1, COL1A1, ACTA2, GPM6B, S100B, VWF

Cell type: Stormal cells, Blood
Subtypes: Storma/glia cells
Papers: Single-Cell Analysis of Crohn s Disease Lesions Identifies a Pathogenic Cellular Module Associated with Resistance to Anti-TNF Therapy
